Gene group: Spliceosomal small nuclear ribonucleoprotein particles (SNRNP)
Species: Drosophila melanogaster
Database: FlyBase gene groups
Identifier: FBgg0000520
Parent terms: subgroup of Spliceosomal complexes (SPL-C); subgroup of Small nuclear ribonucleoprotein particles (SNURPS)
Child terms with annotated genes: U5 small nuclear ribonucleoprotein particle (U5) (22); U1 small nuclear ribonucleoprotein particle (U1) (17); U2 small nuclear ribonucleoprotein particle (U2) (25); U4-u6-u5 small nuclear ribonucleoprotein particle (U4-U6-U5) (42); U4-u6 small nuclear ribonucleoprotein particle (U4-U6) (18)

U5 small nuclear ribonucleoprotein particle (U5) (22):
Brr2, CG10333, CG3436, CG4849, Dim1, holn1, Prp6, Prp8, SmB, SmD1, SmD2, SmD3, SmE, SmF, snRNA:U5:14B, snRNA:U5:23D, snRNA:U5:34A, snRNA:U5:35D, snRNA:U5:38ABa, snRNA:U5:38ABb, snRNA:U5:63BC, SNRPG

U1 small nuclear ribonucleoprotein particle (U1) (17):
SmD3 snRNA:U1:21D SmE SmD2 SNRPG SmD1 snf SmB snRNA:U1:95Ca SmF snRNP-U1-C snRNA:U1:95Cb snRNA:U1:82Eb snRNA:U1:95Cc snRNP-U1-70K Prp40 CG4119

U2 small nuclear ribonucleoprotein particle (U2) (25):
noi, Phf5a, Sf3a1, Sf3a2, Sf3b1, Sf3b2, Sf3b3, Sf3b5, Sf3b6, SmB, SmD1, SmD2, SmD3, SmE, SmF, snf, snRNA:U2:14B, snRNA:U2:34ABa, snRNA:U2:34ABb, snRNA:U2:34ABc, snRNA:U2:38ABa, snRNA:U2:38ABb, SNRPG, Spx, U2A

U4-u6-u5 small nuclear ribonucleoprotein particle (U4-U6-U5) (42):
- Brr2 (Brr2 U5 snRNP complex subunit)
- CG10333 (uncharacterized protein)
- CG10418 (uncharacterized protein)
- CG17266 (uncharacterized protein)
- CG17768 (uncharacterized protein)
- CG2021 (uncharacterized protein)
- CG3436 (uncharacterized protein)
- CG4849 (uncharacterized protein)
- CG6610 (uncharacterized protein)
- CG6686 (uncharacterized protein)
- CG9344 (uncharacterized protein)
- Dim1 (Dim1)
- hoip (hoi-polloi)
- holn1 (hole-in-one)
- LSm3 (Like Sm 3)
- LSm7 (Like Sm 7)
- Prp3 (Precursor RNA processing 3)
- Prp31 (Pre-mRNA processing factor 31)
- Prp6 (pre-mRNA processing factor 6)
- Prp8 (pre-mRNA processing factor 8)
- SmB (Small ribonucleoprotein particle protein SmB)
- SmD1 (Small ribonucleoprotein particle protein SmD1)
- SmD2 (Small ribonucleoprotein particle protein SmD2)
- SmD3 (Small ribonucleoprotein particle protein SmD3)
- SmE (Small ribonucleoprotein particle protein SmE)
- SmF (Small ribonucleoprotein particle protein SmF)
- snRNA:U4:25F (small nuclear RNA U4 at 25F)
- snRNA:U4:38AB (small nuclear RNA U4 at 38AB)
- snRNA:U4:39B (small nuclear RNA U4 at 39B)
- snRNA:U5:14B (small nuclear RNA U5 at 14B)
- snRNA:U5:23D (small nuclear RNA U5 at 23D)
- snRNA:U5:34A (small nuclear RNA U5 at 34A)
- snRNA:U5:35D (small nuclear RNA U5 at 35D)
- snRNA:U5:38ABa (small nuclear RNA U5 at 38AB a)
- snRNA:U5:38ABb (small nuclear RNA U5 at 38AB b)
- snRNA:U5:63BC (small nuclear RNA U5 at 63BC)
- snRNA:U6:96Aa (small nuclear RNA U6 at 96A a)
- snRNA:U6:96Ab (small nuclear RNA U6 at 96A b)
- snRNA:U6:96Ac (small nuclear RNA U6 at 96A c)
- SNRPG (Small nuclear ribonucleoprotein G)
- U4-U6-60K (U4-U6 small nuclear riboprotein factor 60K)
- Usp39 (Ubiquitin specific protease 39)

U4-u6 small nuclear ribonucleoprotein particle (U4-U6) (18):
- snRNA:U6:96Aa (small nuclear RNA U6 at 96A a)
- snRNA:U6:96Ac (small nuclear RNA U6 at 96A c)
- snRNA:U6:96Ab (small nuclear RNA U6 at 96A b)
- SmF (Small ribonucleoprotein particle protein SmF)
- SmE (Small ribonucleoprotein particle protein SmE)
- CG17266 (uncharacterized protein)
- SNRPG (Small nuclear ribonucleoprotein G)
- Prp31 (Pre-mRNA processing factor 31)
- snRNA:U4:25F (small nuclear RNA U4 at 25F)
- U4-U6-60K (U4-U6 small nuclear riboprotein factor 60K)
- SmD2 (Small ribonucleoprotein particle protein SmD2)
- hoip (hoi-polloi)
- SmB (Small ribonucleoprotein particle protein SmB)
- snRNA:U4:39B (small nuclear RNA U4 at 39B)
- Prp3 (Precursor RNA processing 3)
- SmD3 (Small ribonucleoprotein particle protein SmD3)
- SmD1 (Small ribonucleoprotein particle protein SmD1)
- snRNA:U4:38AB (small nuclear RNA U4 at 38AB)
